Organism: Danio rerio
Source: Alliance of Genome Resources disease annotations
Evidence codes: IEA electronic annotation

Associated genes (1):
- syn1 (synapsin I): implicated via orthology, IEA based on SYN1 (Hsa)

Disease: X-linked epilepsy with variable learning disabilities and behavior disorders
An epilepsy characterized by epilepsy with variable learning disabilities and behavioral disorders in some patients that has material basis in heterozygous or hemizygous mutation in the SYN1 gene on chromosome Xp11.3-p11.2.
Identifier: DOID:0112122
Synonyms: EPILX; EPILX1; X-linked bathing epilepsy; X-linked epilepsy 1 with variable learning disabilities and behavior disorders; X-linked epilepsy-learning disabilities-behavior disorders syndrome; X-linked epilepsy with reflex bathing seizures
Parent terms: is a Epilepsy, X-linked, with or without impaired intellectual development and dysmorphic features
